Organism: Homo sapiens
Source: DSigDB
Evidence: kinase inhibitor profiling, Roche panel

Targets (11):
- HIPK2 (homeodomain interacting protein kinase 2): Ki 6.30957 nM
- CDK7 (cyclin dependent kinase 7): Ki 6.30957 nM
- CLK4 (CDC like kinase 4): Ki 1.58489 nM
- MELK (maternal embryonic leucine zipper kinase): Ki 5.01187 nM
- CDC7 (cell division cycle 7): Ki 1.58489 nM
- CDK5 (cyclin dependent kinase 5): Ki 1.99526 nM
- ROCK2 (Rho associated coiled-coil containing protein kinase 2): Ki 7.94328 nM
- CDK9 (cyclin dependent kinase 9): Ki 3.98107 nM
- DYRK1A (dual specificity tyrosine phosphorylation regulated kinase 1A): Ki 0.794328 nM
- CLK2 (CDC like kinase 2): Ki 3.98107 nM
- ROCK1 (Rho associated coiled-coil containing protein kinase 1): Ki 5.01187 nM

Compound: Kinome_248
